Organism: Mus musculus
Source: Gene Ontology annotations
Aspect: biological process
Evidence codes: IBA biological aspect of ancestor; IEA electronic annotation; IMP mutant phenotype; ISO sequence orthology; ISS sequence or structural similarity; TAS traceable author statement

Genes annotated directly (9):
- Ankrd17 (ankyrin repeat domain 17): involved in, ISS; ISO
- Ddx60 (DExD/H box helicase 60): involved in, ISS; ISO
- Dhx58 (DExH-box helicase 58): involved in, IMP PMID:20080593
- Hdac6 (histone deacetylase 6): involved in, IMP PMID:26746851
- Pum2 (pumilio RNA-binding family member 2): involved in, ISO
- Trim15 (tripartite motif-containing 15): involved in, ISO
- Usp17le (ubiquitin specific peptidase 17-like E): involved in, ISS
- Zc3hav1 (zinc finger CCCH type, antiviral 1): involved in, TAS PMID:21102435; IBA; ISO
- Zcchc3 (zinc finger, CCHC domain containing 3): involved in, ISS; IBA; IEA; ISO

Genes annotated directly: involved in, IEA; ISO (4):
- Dhx35 (DEAH-box helicase 35)
- Oasl1 (2'-5' oligoadenylate synthetase-like 1)
- Pum1 (pumilio RNA-binding family member 1)
- Usp15 (ubiquitin specific peptidase 15)

GO term: positive regulation of RIG-I signaling pathway
Any process that activates or increases the frequency, rate or extent of RIG-I signaling pathway.
Identifier: GO:1900246
Synonyms: positive regulation of DDX58 signaling pathway; positive regulation of retinoic acid inducible gene I signaling pathway; positive regulation of RIG-I signalling pathway; up regulation of DDX58 signaling pathway; up regulation of retinoic acid inducible gene I signaling pathway; up regulation of RIG-I signaling pathway
Parent terms: is a regulation of RIG-I signaling pathway; is a positive regulation of pattern recognition receptor signaling pathway; is a positive regulation of intracellular signal transduction
Regulates: positively regulates RIG-I signaling pathway
